Organism: Mus musculus
Source: Gene Ontology annotations
Aspect: molecular function
Evidence codes: IBA biological aspect of ancestor; IEA electronic annotation; ISO sequence orthology

Genes annotated directly (3):
- Akap5 (A kinase anchor protein 5): enables, IBA; ISO
- Nedd4 (neural precursor cell expressed, developmentally down-regulated 4): enables, IEA; ISO
- Nherf1 (NHERF family PDZ scaffold protein 1): enables, IEA; ISO

Genes annotated directly: enables, ISO (7):
- Prkar2a (protein kinase, cAMP dependent regulatory, type II alpha)
- Gria1 (glutamate receptor, ionotropic, AMPA1 (alpha 1))
- Ppp2ca (protein phosphatase 2 (formerly 2A), catalytic subunit, alpha isoform)
- Pde4d (phosphodiesterase 4D, cAMP specific)
- Gnas (GNAS complex locus)
- Bdkrb2 (bradykinin receptor, beta 2)
- Dlg4 (discs large MAGUK scaffold protein 4)

GO term: beta-2 adrenergic receptor binding
Binding to a beta-2 adrenergic receptor.
Identifier: GO:0031698
Parent terms: is a adrenergic receptor binding
